Structure: MCML
Species: Caenorhabditis elegans
Database: Alliance of Genome Resources curated wild-type expression
Description: Left cell of MCM neuron class.
Identifier: WBbt:0008613
Parent terms: is a MCM

Genes expressed here (2):
- acc-2 (Acetylcholine-gated chloride channel subunit acc-2): (Nematoda Life Stage, in situ reporter) PMID:33378642
- pdf-1 (Pigment dispersing factor homolog pdf-1): (Nematoda Life Stage, in situ reporter) PMID:26469050
